Kidney_Li05_68genes
Homo sapiens, GeneSigDB

Table 1. Examples of genes differentially expressed between WTs and FK WT: Wilms tumor; FK: fetal kidney. * One sample t-test P-value (two-sided). a Category 1  2 and 3 as discussed in text. b % change=(WT/FK-1)  100%

Tissue: Kidney
Study organism: Human
Platform: Custom cDNA Array
Source paper: PMID 15531917, Table11

Genes (58):
AGT, ALCAM, APOE, BIRC5, BMP7, BUB3, CDH1, CDH6, CDK1, COL4A1, COL4A2, COL5A1, COL5A2, CRABP2, CX3CL1, DAB2, DDR2, DLK1, DPEP1, EFNB3, EZH2, FRZB, FZD1, GATA3, GPC4,
HDGF, HOXA1, HOXA9, HOXD9, IGF1, IGF1R, IGF2, INHBA, ITGA2, KLF10, LETM1, LHX1, MEOX1, MYC, MYCN, NCAM1, NCAM2, NGFR, NSD2, PDGFA, RARG, RUNX3, SDC1, SET, SLC43A3,
STMN1, TGFA, TGFBR2, TGFBR3, THBS1, TIMP3, VCAN, VEGFA
